Organism: Mus musculus
Source: Gene Ontology annotations
Aspect: biological process
Evidence codes: IDA direct assay

Genes annotated directly (1):
- Twist1 (twist basic helix-loop-helix transcription factor 1): involved in, IDA PMID:20804746

GO term: positive regulation of endocardial cushion to mesenchymal transition involved in heart valve formation
Any process that activates or increases the frequency, rate or extent of endocardial cushion to mesenchymal transition involved in heart valve formation.
Identifier: GO:2000802
Synonyms: positive regulation of endocardial cushion to mesenchymal transition involved in valve formation
Parent terms: is a positive regulation of endocardial cushion to mesenchymal transition; is a regulation of endocardial cushion to mesenchymal transition involved in heart valve formation
Regulates: positively regulates endocardial cushion to mesenchymal transition involved in heart valve formation
